Organism: Xenopus laevis
Source: Gene Ontology annotations
Aspect: cellular component
Evidence codes: IEA electronic annotation; ISS sequence or structural similarity

Genes annotated directly (5):
- gna11.L (guanine nucleotide binding protein (G protein), alpha 11 (Gq class) L homeolog): located in, ISS (part of retina)
- gna11.S (guanine nucleotide binding protein (G protein), alpha 11 (Gq class) S homeolog): located in, ISS (part of retina)
- gnaq.L (guanine nucleotide binding protein (G protein), q polypeptide L homeolog): located in, ISS (part of retina)
- sag.L (S-antigen visual arrestin L homeolog): located in, ISS; IEA
- gnaq.S (guanine nucleotide binding protein (G protein), q polypeptide S homeolog): located in, ISS (part of retina)

Genes annotated directly: located in, IEA (18):
arr3.L, cib2.L, cib2.S, guca1a.L, guca1a.S, guca1al.L, guca1bl.S, guca1c.L, guca1c.S, lyar.L, magi2.S, ocrl.L, ocrl.S, pdc.L, rho.2.L, sag.S, vcan.L, wdr19.L

GO term: photoreceptor outer segment
The outer segment of a vertebrate photoreceptor that contains a stack of membrane discs embedded with photoreceptor proteins.
Identifier: GO:0001750
Parent terms: is a cellular anatomical structure; part of photoreceptor cell cilium
Child terms with annotated genes: photoreceptor disc membrane (1)
